Chronic secretory otitis media
Homo sapiens, DisGeNET, all sources

UMLS: C2242816
Class: Disease or Syndrome

Score below 0.1, mostly text-mined (6):
- ABO (ABO, alpha 1-3-N-acetylgalactosaminyltransferase and alpha 1-3-galactosyltransferase)
- IL1B (interleukin 1 beta)
- CXCL8 (C-X-C motif chemokine ligand 8)
- RPL38 (ribosomal protein L38)
- TLR4 (toll like receptor 4)
- TNF (tumor necrosis factor)
